# thyroid hormone transport

Organism: Homo sapiens
Source: Gene Ontology annotations
Aspect: biological process
Evidence codes: IBA biological aspect of ancestor; IDA direct assay; IEA electronic annotation; IMP mutant phenotype; ISS sequence or structural similarity

The directed movement of thyroid hormone into, out of or within a cell, or between cells, by means of some agent such as a transporter or pore.

Genes annotated directly (8):
- CRYM (crystallin mu): involved in, IMP PMID:11897713
- SERPINA7 (serpin family A member 7): involved in, IMP PMID:19415532
- SLC16A10 (solute carrier family 16 member 10): involved in, IDA PMID:18337592; IDA (has target start location external side of plasma membrane; has target end location cytoplasmic side of plasma membrane; has input 3,3',5-triiodo-L-thyronine) PMID:21315799; IBA
- SLC16A2 (solute carrier family 16 member 2): involved in, IDA (has target start location external side of plasma membrane; has target end location cytoplasmic side of plasma membrane; occurs in precursor cell; has input 3,3',5-triiodo-L-thyronine) PMID:19022891; IDA (has target start location external side of plasma membrane; has target end location cytoplasmic side of plasma membrane; has input 3,3',5-triiodo-L-thyronine) PMID:21315799; IDA (has target start location external side of plasma membrane; has target end location cytoplasmic side of plasma membrane; has input thyroxine; has target start location external side of plasma membrane; has target end location cytoplasmic side of plasma membrane) PMID:26305885; IMP PMID:26426690; 6 more
- SLC3A2 (solute carrier family 3 member 2): involved in, IDA PMID:11564694
- SLC7A5 (solute carrier family 7 member 5): involved in, IDA PMID:11564694; IDA (has target start location external side of plasma membrane; has target end location cytoplasmic side of plasma membrane; has input 3,3',5-triiodo-L-thyronine; has target start location external side of plasma membrane; has target end location cytoplasmic side of plasma membrane) PMID:26305885
- SLC7A8 (solute carrier family 7 member 8): involved in, IDA (has target start location external side of plasma membrane; has target end location cytoplasmic side of plasma membrane; has input 3,3',5-triiodo-L-thyronine) PMID:26305885; ISS (occurs in astrocyte; has target start location external side of plasma membrane; has target end location cytoplasmic side of plasma membrane; has input 3,3',5-triiodo-L-thyronine); ISS; IEA
- SLCO1C1 (solute carrier organic anion transporter family member 1C1): involved in, IDA (has input thyroxine; has input 3,3',5'-triiodo-L-thyronine) PMID:12351693; IDA (has input thyroxine; has input thyroxine sulfate) PMID:18566113; IMP PMID:40680733

Genes annotated directly: involved in, IEA (4):
SLC17A4, SLCO1B1, SLCO4A1, TUBB1

Identifier: GO:0070327
Parent terms: is a hormone transport
